GO term: regulation of stem cell differentiation
Species: Canis lupus familiaris
Database: Gene Ontology annotations
Description: Any process that modulates the frequency, rate or extent of stem cell differentiation.
Identifier: GO:2000736
Parent terms: is a regulation of cell differentiation
Regulates: regulates stem cell differentiation
Child terms with annotated genes: regulation of cardioblast differentiation (4); regulation of hematopoietic stem cell differentiation (5); negative regulation of stem cell differentiation (11); positive regulation of stem cell differentiation (10); regulation of mesenchymal stem cell differentiation (7)
Aspect: biological process
Evidence codes: IEA electronic annotation

Genes annotated directly (3):
- OCIAD1 (OCIA domain containing 1): involved in, IEA
- SMYD5 (SMYD family member 5): involved in, IEA
- TGFBR2 (transforming growth factor beta receptor 2): involved in, IEA

Further genes annotated to more specific terms (25):
DHX36, FZD1, GSK3B, HES5, HOXB4, HSPA9, JAG1, LBH, LTBP3, NELFB, NFE2L2, NOTCH1, NR6A1, PDGFRA, PRICKLE1, PRKDC, SETD1A, SIRT6, SLC4A11, SOX9, TACSTD2, TBX5, TCF15, TGFB2, TRIM6
